cyclin-dependent protein serine/threonine kinase activity
Danio rerio, Gene Ontology annotations

Cyclin-dependent catalysis of the reactions: ATP + protein serine = ADP + protein serine phosphate, and ATP + protein threonine = ADP + protein threonine phosphate.

Identifier: GO:0004693
Synonyms: CDK activity; CDK, catalytic subunit activity; cyclin-dependent protein kinase, intrinsic catalyst activity
Parent terms: is a protein serine/threonine kinase activity; is a cyclin-dependent protein kinase activity
Aspect: molecular function
Evidence codes: IBA biological aspect of ancestor; IEA electronic annotation

Genes annotated directly: enables, IEA; IBA (9):
cdk14, cdk15, cdk16, cdk17, cdk18, cdk19, cdk6, cdk8, cdk9

Genes annotated directly: enables, IEA (8):
cdk10, cdk11b, cdk12, cdk13, cdk20, cdk21, cdk4, cdkl1
